# P12.pp

Organism: Caenorhabditis elegans
Source: Alliance of Genome Resources curated wild-type expression

post-embryonic cell of pedigree P12.pp

Genes expressed here (1):
- egl-5 (Homeobox protein egl-5): (Nematoda Life Stage, immunohistochemistry) PMID:10049576

Identifier: WBbt:0007234
Parent terms: is a apoptotic cell; is a post-embryonic cell
